16627760-Table1
Homo sapiens, Enrichr library GeneSigDB

Study: PMID:16627760
Set type: gene signatures transcribed from tables of published papers
Resource: https://pubmed.ncbi.nlm.nih.gov/22110038/

Genes (84):
AC008038.1, AC009245.3, AC011247.2, AC018738.2, AKAP13, ALX4, ANKRD40, ASF1B, BAIAP2, CA12, CASP8AP2, CD34, CD69, CD8B2, CDC42EP3, CLEC2B, CNR1, CTB-33G10.1, CTDSPL, DDX60, DHX58, EEF2, EHMT2, EIF3D, EIF3L,
EIF4BP6, EMP1, ESPL1, FAU, FBN2, FXYD5, IGHV3-7, IL12RB1, INSM1, ITGA6, JAKMIP2, KLF10, KLHL11, LMNB1, MACO1, MRGBP, MRPL28, MXRA7, NDRG1, OLFML2A, PALMD, PDLIM2, POLD1, RAB14, RAB1A,
RNF139, RP11-122C9.1, RP11-146N23.1, RPL13, RPL13AP5, RPL22, RPL27, RPL37A, RPL5, RPS16, RPS19, RPS20, RPS5, RSL24D1, SLC38A2, SNN, SNORD58, STAM, SYPL1, TBC1D15, TCL6, TMED2, TMEM131L, TMEM87A, TNFSF13,
TOMM20, TPT1, TRIM21, TTLL4, VAMP3, ZCCHC24, ZDHHC11B, ZNF135, ZSCAN12
